GATA3 (GATA binding protein 3)
Homo sapiens, ChEA3 tissue library, lung

Content: genes co-expressed with the factor in samples of this tissue

Co-expressed genes (300):
IL2RG, BTG1, CD7, P2RY10, FYN, CD96, SH2D2A, ITGB7, S1PR4, SYTL3, RASSF5, TCF7, RHOH, FGD3, TRBC1, CYTIP, IL2RB, DEF6, SNAI3, SKAP1, ACAP1, KLRB1, ID2, PLEKHF1, LSP1,
CREM, ORAI1, CDC42SE2, RAC2, GFI1, LY9, RP11-61L23.2, CLEC2B, LTB, PNRC1, PPP3CC, FNBP1, NSMCE3, PIM1, MATK, HERPUD2, PIK3IP1, IL9R, RASAL3, PCIF1, NHERF1, IL21R, DUSP2, IGFLR1, ZNF296,
STK17A, TAP1, P2RY8, CYFIP2, CD247, INPP5D, TRGV9, SOCS1, CXCR4, SELPLG, RP11-75L1.2, RP11-23J18.1, TERF2IP, LCK, NCR3, IL16, PITPNC1, TRGV7, PTGER4, SNX20, ADA, GNG2, PTPN7, RP11-572P18.1, RP11-705C15.2,
RASSF1, MOB3A, LPXN, PRKCH, PAXX, PRKCQ, TNFRSF18, BATF, TNFRSF4, ARID5A, RORA, TOMM20P2, SLAMF1, CD53, SARAF, TBC1D10A, RCSD1, ZNF821, IKZF1, ARHGAP9, ZFP36L2, IL27RA, KMT2E, ADORA2A, CRLF3,
GPR65, RNASEK, DENND1C, EOMES, ALDOC, TRGC1, TBCC, SIAH2, BORCS5, TREX1, CALHM2, MAP4K1, PTPN22, CDC14A, ITM2A, TAPBP, HENMT1, RSBN1, TBX21, ARHGAP25, LYSMD2, XCL2, STAT4, CTSW, TSC22D3,
ARHGEF3, SASH3, HLA-B, ARHGDIB, KLHL28, PYHIN1, NFATC2, FCHO1, PVRIG, TRAT1, RNF166, APBB1IP, LEPROTL1, ISG20, ZNF394, RASGRP1, PIM2, ICOS, RUNX3, CD69, STK4, RGS14, LTA, GABPB1, XCL1,
IL10RA, GPR183, RAB39B, FCMR, CD3E, IRF4, PLAC8, PTGDR, TBC1D10C, ICAM3, TNFRSF1B, IL32, SS18L2, RPS2P24, UBASH3A, GPR18, LCP1, CD5, TAF3, TOX, CST7, PRR7, TRGC2, MAT2B, GPR171,
CMTM3, SPSB3, DDIT4, SMAP2, JAKMIP1, JAK3, SPATA2L, P2RX5, APOBEC3G, PRF1, CDK2AP2, TRBC2, SLC7A5P1, LAG3, ADAM8, RHBDD2, TRDC, SH2D1A, ATP5F1EP2, GUK1, TMIGD2, CCR7, HLA-A, PTGER2, ADGRE5,
ANKRD37, LIME1, CHIC2, PRDM1, PTPRC, CYP4F22, SCML4, DUSP10, CORO7, TSEN54, RNF4, MYO1G, SAMD3, TPI1, SELENOK, SLA, MEI1, CAMK4, FBXO42, GYPC, GIMAP7, CTC-432M15.3, CCSER2, TRAC, AIP,
ARL4C, ITK, MFNG, EVI2A, PPP1R16B, BLOC1S4, KLRC1, HLA-C, PTPN4, ADPRM, CRTAM, AOAH, IFITM1, IL23R, ATG4D, CTD-2287O16.1, CNPY3, CYBA, RPA2, TNFSF14, PTPRCAP, TMEM102, PSTPIP1, AL078584.1, TRGV10,
PSMB10, CXCR6, ADGRG5, RP11-277P12.6, RP4-583P15.14, CD300A, IGHV1OR15-1, RP11-294C11.4, KLRK1, CD2, APOBEC3H, CIDEB, NKG7, EDARADD, CBLL1, CD48, ARF6, SEPTIN1, MBP, FBXL15, ZAP70, PHF1, ARHGAP45, ELF1, CCDC12,
GNA15, SPCS2P4, GOLGA7, RAB8B, LIMD2, DEDD2, MRPS6, BMAL1, STAT5A, B3GALT4, SNAPC2, PIK3CD, GMFG, RIN3, FGFR1OP2, SPINK2, BORCS6, GNLY, ZNF800, CD244, IRF2, EIF3FP3, TMSB4XP4, CLEC2D, THEMIS
